GO term: oocyte development
Species: Caenorhabditis elegans
Database: Gene Ontology annotations
Description: The process whose specific outcome is the progression of an oocyte over time, from initial commitment of the cell to its specific fate, to the fully functional differentiated cell.
Identifier: GO:0048599
Parent terms: is a germ cell development; part of oocyte differentiation
Child terms with annotated genes: oocyte growth (9); oocyte maturation (52); oocyte construction (16); oocyte morphogenesis (3)
Aspect: biological process
Evidence codes: IGI genetic interaction; IMP mutant phenotype

Genes annotated directly (13):
- mek-1 (Dual specificity mitogen-activated protein kinase kinase mek-1): involved in, IMP PMID:15116070
- copb-2 (putative coatomer subunit beta'): involved in, IMP PMID:10588660
- elpc-1 (Elongator complex protein 1): involved in, IGI with tut-1 PMID:19593383
- copz-1 (putative coatomer subunit zeta): involved in, IMP PMID:10588660
- aph-1 (Gamma-secretase subunit aph-1): involved in, IMP PMID:11792846
- kgb-1 (GLH-binding kinase 1): involved in, IMP PMID:12435362
- rme-2 (EGF-like domain-containing protein): involved in, IMP PMID:10588660
- arf-1 (ADP-ribosylation factor 1-like 2): involved in, IMP PMID:10588660
- atx-2 (Ataxin-2 homolog;Sm domain-containing protein): involved in, IGI with tra-2 PMID:15342467
- elpc-3 (Elongator complex protein 3): involved in, IGI with tut-1 PMID:19593383
- tut-1 (Cytoplasmic tRNA 2-thiolation protein 1): involved in, IGI with elpc-2 PMID:19593383; IGI with elpc-1 PMID:19593383
- lip-1 (Dual specificity protein phosphatase lip-1): involved in, IGI with let-60 PMID:12169634; IGI with mpk-1 PMID:12169634; IMP PMID:12169634
- mep-1 (MOG interacting and ectopic P-granules protein 1): involved in, IMP PMID:12088146

Further genes annotated to more specific terms (74):
acy-4, atz-1, cdk-1, ceh-18, csr-1, cyb-1, cyb-2.1, cyb-2.2, cyb-3, drh-3, egg-3, egg-4, egg-5, ego-1, ekl-1, elli-1, fbf-1, glp-1, gsa-1, ife-1, inx-14, inx-22, itr-1, lag-1, mbk-2,
meg-1, meg-2, meg-3, meg-4, mpk-1, msp-10, msp-113, msp-142, msp-152, msp-19, msp-3, msp-31, msp-32, msp-33, msp-36, msp-38, msp-40, msp-45, msp-49, msp-50, msp-51, msp-53, msp-55, msp-56, msp-57,
msp-59, msp-63, msp-64, msp-65, msp-76, msp-77, msp-78, msp-79, msp-81, npp-10, oma-1, oma-2, pgl-1, pptr-1, pptr-2, rab-7, sec-61.G, sir-2.4, tag-250, vab-1, wee-1.3, Y59E9AR.1, Y59E9AR.7, Y59H11AM.1
